development of primary sexual characteristics
Rattus norvegicus, Gene Ontology annotations

The process whose specific outcome is the progression of the primary sexual characteristics over time, from their formation to the mature structures. The primary sexual characteristics are the testes in males and the ovaries in females and they develop in response to sex hormone secretion.

Identifier: GO:0045137
Parent terms: is a developmental process involved in reproduction; part of multicellular organism development; part of sex differentiation
Child terms with annotated genes: gonad development (344); development of primary female sexual characteristics (165); development of primary male sexual characteristics (217)
Aspect: biological process
Further genes annotated only to more specific terms: 349
Evidence codes: IEA electronic annotation; ISO sequence orthology

Genes annotated directly (1):
- Cbx2 (chromobox 2): involved in, IEA; ISO
